Compound: WAY-218611
Species: Homo sapiens
Database: Probes & Drugs

Targets (4):
- ALDH1A1 (aldehyde dehydrogenase 1 family member A1): biochemical pActivity 4.4
- TSHR (thyroid stimulating hormone receptor): biochemical pActivity 4.9
- KDM4E (lysine demethylase 4E): biochemical pActivity 4.45
- HSD17B10 (hydroxysteroid 17-beta dehydrogenase 10): biochemical pActivity 4.6
